# Neuron, Blood

Organism: Homo sapiens
Source: CellMarker 2.0
Tissue: Blood
Condition: normal

Marker genes (5):
- SMI32: experiment (PMID 35115730)
- TUJ1: experiment (PMID 35115730)
- NKX6-1 (NK6 homeobox 1): reported as NKX6.1; experiment (PMID 35115730)
- S100B (S100 calcium binding protein B): experiment (PMID 35115730)
- ISL1 (ISL LIM homeobox 1): experiment (PMID 35115730)

Cell Ontology: CL:0000540
Papers: Answer ALS, a large-scale resource for sporadic and familial ALS combining clinical and multi-omics data from induced pluripotent cell lines. Nature neuroscience 2022 (PMID 35115730)
